# LMX1A (LIM homeobox transcription factor 1 alpha)

Organism: Homo sapiens
Source: ChEA3 tissue library, retina
Content: genes co-expressed with the factor in samples of this tissue

Co-expressed genes (300):
RP11-702C7.2, TTTY25P, MTCYBP13, RP11-1217F2.18, CLEC12A, MTCYBP29, CATSPER2, OR1E3, RP11-1217F2.9, MTATP6P23, MTATP6P9, C8B, PRY, PRY2, RP3-522P13.2, MTND3P20, OR10K1, SLAMF1, RP11-210L7.1, BPIFA1, ZNF733P, RP4-576H24.2, SERPINA7, OFD1P15Y, CYP2C58P,
NXPE1, MTND5P30, SNRPGP20, MTND4LP20, DGAT2L6, SPATA31C2, AC009541.1, RPL5P21, CYP4F22, OR6N2, RAB9AP5, MTND5P25, AC069542.1, MTND5P10, VSIG1, MTND3P22, MS4A14, MTATP6P14, MTND4P20, LEP, AOX3P, MUC7, MTND1P27, RP11-113C12.4, HPSE2,
AOX2P, POU2F3, SIGLEC29P, WFDC10A, MTND5P6, SLC17A1, MTND6P1, MYL6P5, OFD1P6Y, HLA-DMB, JAML, ARMC3, CDY3P, RP11-40H19.1, RP11-44K6.5, RP11-118E9.1, MTATP6P3, MTCYBP24, MTCO1P45, ELMO2P1, MTND4P35, LYZ, SULT1C2P2, CD3E, MROH3P,
CES5A, CTD-3145H4.1, MS4A6A, RP11-521C20.1, TRAF3IP3, HYPK, MTND5P21, CYP4A22, KIR2DL4, SLC26A3, RP11-114N19.5, AC008565.1, OR6U2P, CIITA, MTND6P19, MS4A18, LPA, PRR23D1, MTCYBP27, MTND5P33, AC130464.1, CEACAM8, SPDYE4, RP11-31A23.1, MTATP6P2,
U66059.29, OR4P1P, OR7C2, SLAMF6, NLRP13, ENTHD1, VCF2, RP11-72K17.2, AC108938.3, OR10J5, RP4-552O12.1, AC018717.2, GPA33, OR9I2P, RAB9AP4, MTND2P16, OR7E160P, MTND2P20, FYB1, RP1-276J11.3, MTCYBP28, OR11J5P, OR6C4, PLCXD3, MTND1P28,
MTND6P9, TAS2R16, MTND4P14, CCL3L3, RP11-567M21.3, ATXN3, OR5AL2P, MTCYBP1, RP11-42I10.3, OR10W1, CTD-2370N5.3, MTND4LP30, MYL6P3, RP1-69B13.2, TMEM207, CR1, ACOD1, VNN1, RP1-274L7.4, MLIP, OR52J3, CST4, MTCO2P5, OR6K6, AC009491.1,
MTCO1P46, HOATZ, RP11-597D13.7, ICE2P2, ZNF736P1Y, MTND2P19, RP11-1299A16.1, OR4A48P, OR10J3, FAM197Y3, GCSAML, UTS2B, OFD1P10Y, SPATA31D1, GADL1, OR2T27, MTND4P1, PGBD4P1, CYP11A1, RP11-468N14.6, WARS2P1, CXCR2, ADGRG4, SLC26A9, MTATP6P11,
OR10H4, CRPP1, OR52N3P, MTCYBP20, WFDC9, RP11-521F1.1, OR56B1, MAB21L4, MTCO3P8, RP11-56P9.8, MTND6P24, OR4P4, RP11-1E11.2, CXCL9, SIGLEC5, SLC12A1, MYOM3, AQP7, OR9G9, MTND5P13, RP11-530I17.2, IL10RA, MTND4P4, SLC22A2, RP11-109M19.4,
FAM153A, RP11-795A2.3, PEX12P1, ADAM3A, OR6C65, RP11-449D8.3, ZP4, DRC5, HNRNPCP9, OAS2, MTCO3P1, ZNF773, CHIT1, VN1R78P, RP11-294C11.10, OR4D8P, ZNF90P2, PTGR1, BMS1P17, CTD-2311M21.2, CD38, HRG, RNASE13, GMFG, RP11-231P20.2,
NPB, DRC11L, SEPHS1P1, FCGR3B, SSX2, MTND4P18, SFTPB, C13orf42, DNAH8, RP11-1217F2.17, SPAAR, SIRPB1, RP11-38O23.4, MICOS10P4, IGFL4, IL23R, IL9, OR6V1, RP11-84O12.3, TACR2, OR5AN2P, TESPA1, PCSK5, SMR3A, OR7E41P,
FGD5P1, MAB21L3, RP11-632K21.6, IGKV2D-23, LY86, LCP2, AKR1B15, SLC26A5, RP11-455G16.1, IGHV3OR16-12, KIR3DL2, AIRE, HEMGN, HNRNPA3P15, CASP10, CDKL3, GYPA, CPO, MUC17, SLC52A1, CLN8, FGR, RP11-89B16.2, IGHV3-16, ELOC,
TPCN2, MTATP6P7, AHCYP5, MTND5P18, SCIN, GSTA12P, SLC22A24, RP11-169L17.3, RP11-508N22.9, HNRNPH1P1, VN1R32P, KCNE4, FCAR, KRT20, OR9L1P, KIR3DL1, MTND6P25, ZNF736P11Y, SIDT1, OR9H1, MUC16, NPAP1, UBTFL1, LILRB3, NXPE2P1
